Hepatitis B virus Large envelope protein (HBV S)
Therapeutic Target Database, clinical trial target

Gene: HBV S
Synonyms: L glycoprotein; L-HBsAg; LHB; Large S protein; Large surface protein; Major surface antigen; L glycoprotein; L-HBsAg; LHB; Large S protein; Large surface protein; Major surface antigen
Class: Orthohepadnavirus major surface antigen
Function: The large envelope protein exists in two topological conformations, one which is termed 'external' or Le-HBsAg and the other 'internal' or Li-HBsAg. In its external conformation the protein attaches the virus to cell receptors and thereby initiating infection. This interaction determines the species specificity and liver tropism. This attachment induces virion internalization predominantly through caveolin-mediated endocytosis. The large envelope protein also assures fusion between virion membrane and endosomal membrane. In its internal conformation the protein plays a role in virion morphogenesis and mediates the contact with the nucleocapsid like a matrix protein.

Drugs by highest clinical status
Phase 2: VIR-2218
